Structure: M.drap
Species: Caenorhabditis elegans
Database: WormBase anatomy annotations
Description: Post-embryonic cell of pedigree M.drap.
Identifier: WBbt:0007172
Parent terms: is a post-embryonic cell; is a body wall muscle cell from M lineage; is a DLR muscle

Genes expressed here (2):
- hlh-8 (Twist-related protein): WBPaper00003174
- fozi-1 (Formin-homology and zinc finger domains protein 1): WBPaper00028855
